Organism: Homo sapiens
Source: Gene Ontology annotations
Aspect: cellular component
Evidence codes: NAS non-traceable author statement

Genes annotated directly (2):
- CCNA1: part of, NAS PMID:19592082
- CDK1: part of, NAS PMID:19592082

GO term: cyclin A1-CDK1 complex
A protein complex consisting of cyclin A1 and cyclin-dependent kinase 1 (CDK1). Cyclins are characterized by periodicity in protein abundance throughout the cell cycle. Cyclin-dependent kinases represent a family of serine/threonine protein kinases that become active upon binding to a cyclin regulatory partner.
Identifier: GO:0097121
Parent terms: is a cyclin-dependent protein kinase holoenzyme complex
